PFOCR Pathways 2023
Organism: Homo sapiens
Source: Enrichr
Each entry lists genes read from a pathway figure of a published paper.

## PMC3911500 F7
Genes: TLR2, TRAF6, TAB2, TAB1, TLR4

## PMC3911547 F12
Genes: IL5, IL4, SRC, IL10, LTB4R2, EPHA2, IL2

## PMC3549535 F3
Genes: APCS, MYD88, CD86, BCL6, CD80, BCL3, TNF, TLR4

## PMC3912166 F1
Genes: UGCG, ST3GAL5, A4GALT, B4GALT5, B4GALT6

## PMC3912738 F1
Genes: GSK3B, IRS1, PTEN, GRB2, SHE

## PMC3912738 F3
Genes: GSK3B, APC, IRS1, AXIN2, MTOR

## PMC3912738 F5
Genes: GSK3B, SHH, STK36, IRS1, SMO, BMI1, MTOR

## PMC3913524 F1
Genes: RHEB, PTEN, TSC2, RICTOR, MTOR

## PMC3913761 F2
Genes: SFRP2, EGF, STIM1, ORAI3, ORAI1

## PMC5581716 F2
Genes: CPO, TRO, GPX4, SLC3A2, SLC7A11

## PMC3913902 F4
Genes: LYN, SRC, SYK, TXNIP, NLRP3

## PMC3913938 F7
Genes: ATF2, CASP8, CASP9, FAS, CASP3, FADD

## PMC5797330 F3
Genes: PC, EGFL7, WNT3A, PCX, WNT7A, WNT7B, PDGFB, CDC42

## PMC3914023 F3
Genes: SET, AR, SUZ12, EED, REST, EZH2

## PMC3915736 F2
Genes: EOMES, APC, BCL6, ID2, PRDM1, CD27, MTOR, KLF2

## PMC2254980 F3
Genes: TG, ELOVL6, CPT2, FAS, LPA

## PMC3917351 F2
Genes: STIM1, TRPC4, TRPV6, BCL2, TRPC1, ORAI1, TRPV1

## PMC3917351 F3
Genes: RYR1, TRPV6, TRPM8, TRPV1, S100A4, TRPV2, TRPM7

## PMC3917351 F4
Genes: TRPM2, TRPC6, TRPC4, TRPC3, TRPV4, TRPV2, TRPM6, TRPM7

## PMC3917352 F1
Genes: ACLY, IDH1, LDHA, IDH2, MMUT, GLS

## PMC5080721 F4
Genes: NOTCH3, JAG2, MAML3, HES4, DLL3

## PMC3918861 F2
Genes: BAD, FAS, TRADD, BAX, FADD, BID

## PMC3032697 F15
Genes: MMP15, CD163, ARG2, MPL, TNF, CCL1

## PMC4349561 F2
Genes: CD59B, SPEN, PAK1, TRAF4, PGR, CD59, SNX9, PGRMC1

## PMC3920940 F7
Genes: SOX2, CDH2, CDH1, MET, NANOG, MTOR, CD44

## PMC3921546 F1
Genes: PTEN, BRAF, KRAS, MTOR, EGFR

## PMC3922094 F2
Genes: EGF, AKT2, TP53, PTEN, TGFA, KRAS, GLI1

## PMC3922145 F3
Genes: EGR1, RHEB, TSC2, TSC1, MTOR

## PMC7158891 F3
Genes: ZAP70, LCK, GZMB, CD80, CD28, TNF, CD69

## PMC3923158 F2
Genes: CD86, STAT3, FAS, CD80, TNF, VIP

## PMC3924201 F2
Genes: LATS2, LATS1, CAT, CDX2, NF2, NANOG, AMOT

## PMC3925772 F7
Genes: SRC, IL6, STAT3, RICTOR, MTOR

## PMC3925795 F1
Genes: LRRK2, BNIP3, ULK2, ULK1, MTOR

## PMC7312018 F4
Genes: TGFB1, TF, SRC, EGF, ILK, TRF, GPER1, EGFR

## PMC3926670 F4
Genes: AR, BAD, CDK2, NKX3-1, BCL2, PTEN, NEB, MTOR

## PMC3926866 F1
Genes: CYP17A1, HSD3B1, CYP11A1, CYP11B2, CYP21A2, HSD3B2, CYP11B1, CYP21A1

## PMC4508827 F7
Genes: CDK4, CDK2, PTEN, PDK1, PIAS1, RAF1

## PMC3926967 F2
Genes: IRS1, IRS2, STAT3, TYK2, IFNAR1, JAK1, IFNAR2

## PMC3928130 F2
Genes: MRE11, CDK2, ATM, CDC25A, RAD50, CDC25C

## PMC3980586 F1
Genes: RPS18, RPS7, MYC, SIRT7, MTOR, NME1, RPS14, ELK4

